Organism: Homo sapiens
Source: ChEA3 tissue library, muscle
Content: genes co-expressed with the factor in samples of this tissue

Co-expressed genes (300):
NPR2, ZDHHC8, FBXL8, SSH3, BTBD2, RFNG, SORBS3, CLCN7, TMEM175, PIP5K1C, PNPLA6, ABHD8, RBCK1, RARG, ENTREP3, GRINA, JOSD2, RNH1, NPRL3, FLYWCH1, ABCC1, TNFSF12, HDAC10, MINK1, AMDHD2,
PKN1, NAGPA, FAM20C, PODN, VPS9D1, IKBKG, SGSH, MAPK3, MED16, GAA, PTPN23, ADAM33, EPHX1, SMPD1, SLC8B1, AP2A1, NUMBL, GLI4, PLPPR2, CIC, ZBTB7A, TNFRSF1A, PGM5P4, CTDSP1, ETHE1,
CRTC1, G6PD, EML3, MXRA8, GRK5, ZDHHC1, KIAA0930, MRGPRF, CAPN1, GSDMD, GJC2, LRP10, TNFRSF14, TMEM250, RANBP3, SPON2, FHIP2B, PEPD, RIN3, TAF6, GNPTG, OSBPL5, ZMIZ2, ANKRD53, PHF1,
NKX6-1, EHD2, CCDC85B, C11orf68, LRP3, RHBDF1, VASN, TIMP2, SCAMP4, CD248, FOXF2, PDLIM2, ANXA11, LSS, CYGB, SLC39A13, SOCS1, FKBP8, MROH6, AC234582.1, CDC42EP2, FBXL9P, TBC1D10B, ADISSP, PLEKHO2,
TPRA1, LRFN3, NAALADL1, LIME1, CST3, NHLRC4, PCOLCE, GPAA1, MTMR9LP, CIZ1, IDUA, C8orf82, RP11-5A19.5, FZR1, MXD4, PCDHGA12, TPP1, NR2F1, TICAM1, SYVN1, GRN, INPP5E, EPAS1, ABHD14B, ZDHHC7,
RHOG, ARAP1, CTSA, MMP17, MOSPD3, TMEM115, CLDN23, GPR137, RAB3IL1, CDC42EP4, UBTD1, CYB5R3, CXXC1, TNS2, JDP2, OSR2, FAM234A, ATN1, ZC3H3, OAF, ACAP3, MAN2B1, TMEM256-PLSCR3, MMP2, TRADD,
RP5-1024G6.9, AC018755.16, LRRN4CL, TMEM86B, SELENOO, EVA1B, SPHK2, AKT1S1, SDF4, CD81, TBC1D9B, CDIPT, FBLN2, SEMA3B, CCS, SLC66A2, FCGRT, FPGS, NFATC4, TSPAN4, SLC45A1, ST6GALNAC6, SIGIRR, PI4KB, PRRX2,
HDAC7, IL17RC, GJD3, LTBP4, POLR2E, SLC35H1, USP20, RAB11B, MCOLN1, MGAT1, PRRT1, HS1BP3, TEX261, ZFYVE21, VSIR, STXBP1, RPS6KA4, PPARD, MAPK11, TFE3, TRIM8, RIPOR1, GHDC, MAP2K2, ZBTB4,
LYNX1, HPS1, TMEM240, TRMT61A, UBALD1, MDGA1, FAM86GP, TMEM8B, ARSA, ARHGEF1, SPATA20, TRIM3, TMEM204, PPM1M, SLC10A3, ADM, MPG, CTD-2021A8.3, MAP1S, C1S, MGAT4B, ADAM15, ELANE, CSNK1G2, ATP6V0CP3,
MAP3K6, CNOT12, CALHM2, SH3GLB2, CENPB, NAGLU, HECTD3, NUCB1, LTBR, SLC1A7, TCIRG1, IGFBP4, NPDC1, ZFP36L2, ANAPC2, PLBD2, ALG12, ALAD, CREB3L1, SQSTM1, TMEM119, TOLLIP, COASY, WIZ, ATP6V0C,
GDF10, MBD6, DGKQ, SCNN1D, B3GALT4, CAMK2N1, SHKBP1, FAM167B, ENKD1, INF2, ANKRD13B, TWIST2, TMEM158, TTC7A, NR1H2, FGFR1, HIC1, PIDD1, ABHD17A, ABTB1, RING1, PRSS12, GDPD3, RECK, CHMP1A,
TMEM222, TMEM109, BORCS8-MEF2B, NBL1, OCEL1, VAT1, EPN1, SSBP4, SOD3, C1R, SLC16A11, FTH1, GPNMB, STARD3, DCTN1, MAPK7, FBXL6, SERPING1, LLNLR-271C9.1, VEGFB, RNPEPL1, PGLS, GAS2L1, PPP1R12C, SNX33

Transcription factor: SREBF1 (sterol regulatory element binding transcription factor 1)
